ANKRD36 (Homo sapiens): relations recorded in curated interaction databases

ANKRD36 interacts with CEP76 (BioGRID) [PMID 32296183]; CSNK2A1 (BioGRID) [PMID 36736316]; CSNK2A2 (BioGRID) [PMID 36736316]; CSNK2A3 (BioGRID) [PMID 36736316]; DISC1 (IntAct) [PMID 31413325]; EVI5L (BioGRID) [PMID 32296183]; FMR1 (IntAct) [PMID 31413325]; GAN (BioGRID) [PMID 26460568]; GAPDH (BioGRID) [PMID 26496610]; GOLGA2 (BioGRID) [PMID 32296183]; HMBOX1 (BioGRID) [PMID 32296183]; IKZF1 (BioGRID) [PMID 32296183]; ITSN1 (IntAct) [PMID 35914814]; KRT37 (BioGRID) [PMID 33961781]; KRT40 (BioGRID) [PMID 33961781]; PER3 (BioGRID) [PMID 26496610]; PSMC5 (BioGRID) [PMID 35271311]; PSMD12 (BioGRID) [PMID 35271311]; PSMD6 (BioGRID) [PMID 35271311]; SEM1 (BioGRID) [PMID 35271311]; STAC3 (BioGRID) [PMID 32296183]; SYCE1L (BioGRID) [PMID 32296183]; TSC22D2 (BioGRID) [PMID 27337956]; TYW5 (BioGRID) [PMID 33961781]; VIRMA (BioGRID) [PMID 29507755].